# breast metaplastic carcinoma

Organism: Rattus norvegicus
Source: Rat Genome Database disease ontology annotations
Evidence codes: ISS sequence or structural similarity

A breast carcinoma that represents a mixed group of malignant neoplasms characterized by the histologic presence of two or more cellular types.

Genes annotated directly (1):
- Ccn6 (cellular communication network factor 6): ISS from MouseDO

Identifier: DOID:4680
Synonyms: metaplastic carcinoma of breast; metaplastic carcinoma of the breast
Parent terms: is a breast carcinoma
